HCC-1143
Homo sapiens, Enrichr library Tissue Protein Expression from ProteomicsDB

Set type: proteins with high abundance in a cell line or tissue by mass spectrometry
Resource: https://www.proteomicsdb.org/

Genes (301):
AAT1, ABCA15P, ABCA7, ABCC10, ABCG8, ABHD13, ABHD16B, ABO, ACSM4, ACTR3B, ACTRT3, ADAMTS17, ADAMTS6, ADAT3, ADCY10, ADGRE1, ADGRG2, AHR, AIRIM, AK8, ALPK1, ALPK2, ANGPT4, ANKRD11, ANKRD29,
ANKRD61, APCDD1, APOBEC3B, ARHGAP20, ARHGAP42, ASB1, ATP9B, ATXN3L, AXDND1, B3GNT3, B3GNT8, B4GALNT1, BEST4, BRCA1, C1QTNF3, C2CD4D, C9orf43, CASD1, CASKIN1, CASP5, CAVIN4, CBLC, CCDC148, CCDC61, CCNDBP1,
CDH20, CDKL3, CEACAM20, CELA2B, CELSR3, CES3, CHADL, CHSY3, CLCN1, CLDN15, CLN8, COL28A1, CORO6, CRYBB3, CTC1, CYP46A1, CYP4B1, DCAF15, DCBLD1, DCHS2, DDX25, DDX4, DDX43, DENND10, DNAAF11,
DNAAF19, DNAH12, DNAJC4, DNHD1, DORIP1, DRAM2, E2F2, EHF, ELOVL6, EP400P1, EXD3, EYS, FAM124B, FAM135A, FAM174B, FAM182A, FAM90A20, FASTK, FBXL4, FBXL7, FBXW7, FLI1, FLYWCH1, FOXC2, GABPB2,
GABRA4, GABRQ, GADL1, GARIN4, GDF5-AS1, GFOD1, GIPC3, GNAT1, GPR155, GPSM2, GRIN2D, GTF2IRD1, GTSE1, HACD1, HECW1, HECW2, HELB, HGF, HIVEP2, HLX, HMGCLL1, HMGN2P46, HMX1, HSF4, IER5L,
IMPG2, ING5, INHBE, INO80C, ITFG2, ITGAE, JAKMIP2, JARID2, KAT6B, KLHDC10, KLHDC8A, KLHL10, KLHL8, KLHL9, KLK14, KLK5, KLRG2, KRABD3, LCOR, LONRF1, LOXL4, LRFN1, LRRC31, LRRC9, LRRIQ1,
LYPD3, MAPK8IP3, MARCHF1, MCTP2, MED12L, MEIOC, MGAT4A, MICB, MPP3, MSANTD3, MYBPC2, MYH3, N4BP3, NAGPA, NFATC1, NHS, NLRP6, NMBR, NOS3, NOXO1, NPAS1, NRXN3, NTN1, NXNL1, OCA2,
OR5AC2, OR6J1, OTUB2, PABPC1L, PACS2, PANK3, PCDH19, PCGF3, PEG3, PGBD2, PGBD5, PHACTR3, PI15, PLEKHG4, PLEKHH3, PLK3, PM20D1, PODNL1, POPDC3, PPFIA2, PPFIA3, PRAMEF20, PRDM15, PRDM8, PROX2,
PRR14, PRR9, PRSS38, PRSS48, PTH1R, PTH2, QRFPR, R3HCC1L, RAD21L1, RAD51B, RBM23, REEP2, RFWD3, RGS13, RHOU, RNF19B, RPL3L, RTKN2, RTL8A, SACK1E, SACK1F, SAP30L, SCNN1D, SEC14L3, SECTM1,
SERGEF, SESN2, SFR1, SH3RF1, SHD, SHISA3, SHOX2, SIDT1, SIVA1, SLC22A6, SLC23A1, SLC25A53, SLC29A4, SLC37A1, SLC4A11, SLC9D1, SLCO6A1, SMOC1, SMYD4, SNX16, SOCS2, SOCS7, SPTSSB, STARD6, STIL,
SYN2, TAS2R60, TBL1X, TEN1, TIAM1, TM6SF1, TMEM184B, TMOD4, TNFRSF11B, TNFRSF13C, TNFRSF14, TNFSF13B, TNKS, TP63, TRAF1, TRDMT1, TRIB1, TRPA1, TTC24, TTTY10, TUBGCP5, TXLNB, UBE2NL, UBE3D, UBOX5,
UBXN2B, UCN, ULBP2, UPRT, USP30, VOPP1, VPS54, WWP1, YJEFN3, ZBTB10, ZBTB12, ZBTB16, ZBTB17, ZC3H3, ZDHHC21, ZEB2, ZFP14, ZMIZ2, ZNF3, ZNF347, ZNF550, ZNF554, ZNF600, ZNF619, ZNF653,
ZSCAN18
